# ZNF579 (zinc finger protein 579)

Organism: Homo sapiens
Source: ChEA3 tissue library, upper GI
Content: genes co-expressed with the factor in samples of this tissue

Co-expressed genes (300):
AC060834.2, PCDHB8, RP11-344P13.3, RP11-165H4.2, FSIP1, ST13P5, PRKN, GPR137, RPS15AP1, AC004019.10, MMP21, SPACA3, PCSK4, TSHZ1, CTD-2561J22.3, HTATSF1, IL31RA, RP11-73B8.1, AC010733.5, DPYSL4, RND2, KCNK3, SNU13, SNORC, KCNH7,
RFNG, NKX6-1, MBTD1, APEH, ABCA10, FAM171A1, ARB2A, RCOR3, RP1-228P16.1, FICD, MTCO1P25, LRRC4B, GAS2, UBTD1, BRK1, EEF1A1P4, C1orf52, RPL12P10, RAB40B, MBL1P, ZSCAN22, HSPA7, DNAJC8, CTD-2651B20.4, WWC2,
MTND6P3, PPP1R1C, RP11-48B14.1, MIP, CCDC159, AP5S1, GLRB, ATP1B2, FNDC1, THAP8, GATA3, RP11-96C23.11, MKNK1, POU6F1, BRD2, SCP2, RP11-385J1.3, SLC25A35, GPAM, TMEM150A, COPG2, FAM162A, CLHC1, RP1-191J18.65, AC005189.6,
U40455.1, RPS4XP4, C16orf95, SGCB, RP11-341D18.6, ABCA17P, EEF1A1P30, PDCD2L, NAP1L2, RPL31P57, MARCKS, SMIM30, LRRTM1, NFIA, RP11-416L21.1, VENTXP4, RP11-34P1.2, CD226, CTA-253N17.1, FAM24B, LRRC47, FAM135B, AC090286.2, HMGN1P3, UBE2R2,
ACTR1B, VPS50, ABRA, YBX2, RPSAP36, PCDH10, RP11-84H6.1, ZBED4, DTX3, MAP2K5, HMGB1P35, P4HA2, PCMTD1, USP40, LYSMD2, NMNAT3, RP11-220D10.1, ZNF284, PRR13, MDFIC, HNRNPD, HEPHL1, PCDH7, SRSF2, CNRIP1,
CTB-95D12.1, PTCHD1, SGCE, PEX11A, BLTP3B, ASLP1, TSLIG2, THOC7, RPL7AP8, OSER1, EPN2, PARP11, ANKHD1-EIF4EBP3, PHF20L1, AD000091.3, LITAF, ZNF235, DNAJC19, AFG3L2, ROMO1, COQ6, IFT122, COXFA4, ARGFXP1, DDIT4,
BBS9, C8orf44-SGK3, TLCD4-RWDD3, AC104308.2, TRAF5, NDST3, IBSP, UGDH, UBE2B, TPBG, PRPF40B, AC018755.16, THRSP, RDH5, NREP, MPHOSPH6, GABRB1, FMO1, RPL21P40, UQCC3, HNRNPA3P11, TXNP3, SHPK, TMEM186, SNX2,
NOS3, KATNBL1, RP11-190G13.4, RPL7P19, CEMP1, FKBP1B, JHY, PMF1, SLC67A1-AS, SHOC2, S100A13, MRPL40, RGPD4, CTC-487M23.8, MRPL42, SOBP, FAM161A, SETP9, FZD2, RP4-700A9.1, ZDHHC24, RPSAP18, RPS10P16, EIF4EBP3, TNN,
SMAP1, LARP7, PPP1R11, ZNF404, CFAP418, DIO3, LRRC75B, DDX59, JSRP1, APOM, RP11-386M24.4, ZNF623, RP11-715L17.1, PPIL3, RP11-324F21.1, EIF4EP5, ZFP82, HSPA1B, RP11-442P12.2, ARL6IP1P2, RP11-149F8.3, GDNF, RTEL1-TNFRSF6B, C17orf58, ADCK5,
TMPRSS15, RP11-267M23.6, LARP1BP1, HOXA3, GAB3, RPL23AP35, HSPE1, ECI1, RP5-1092L12.2, CD40LG, ZRSR2P1, RP11-269G24.8, LDLRAD4, RP11-115L11.1, UQCC2, TCEA2, RAD50, TM6SF1, LMO4, RPS16, AP000619.5, KHSRP, DGKE, WDR64, SETP20,
RP4-633I8.3, SEC63, RP11-57G10.1, ZNF580, CACUL1, RP4-612C19.1, EMC9, UTS2B, LRRN3, CTD-2262B20.1, CYLC2, SEC31B, RPS15AP11, DDX24, RPL5P3, GNAI1, RGL1, CTC-325H20.7, ZFYVE19, PCLO, RPL37P23, ODR4, RPL9P25, RNF6, TMEM205,
RP11-401L13.4, TMEM119, CPN2, HNRNPA1P21, GORASP1, MRAP2, AC002366.3, PTPRD, PTCD1, MAP2K1, ASCL1, RP3-486I3.4, LENG1, ZBTB26, LSMEM2, ZNF584, ADAM22, RNF220, BACH1, CRKL, INTS9, NFIB, PLXND1, TEX29, RP11-686D22.7
